# steroid dehydrogenase activity, acting on the CH-OH group of donors, NAD or NADP as acceptor

Organism: Macaca mulatta
Source: Gene Ontology annotations
Aspect: molecular function
Evidence codes: IEA electronic annotation

Catalysis of an oxidation-reduction (redox) reaction in which a CH-OH group acts as a hydrogen or electron donor and reduces NAD+ or NADP, and in which one substrate is a sterol derivative.

Genes annotated directly: enables, IEA (7):
- HSD17B12 (hydroxysteroid 17-beta dehydrogenase 12)
- HSD17B3 (hydroxysteroid 17-beta dehydrogenase 3)
- HSD3B1 (hydroxy-delta-5-steroid dehydrogenase, 3 beta- and steroid delta-isomerase 1)
- HSD3B2 (hydroxy-delta-5-steroid dehydrogenase, 3 beta- and steroid delta-isomerase 2)
- HSD3B7 (hydroxy-delta-5-steroid dehydrogenase, 3 beta- and steroid delta-isomerase 7)
- SDR42E1 (short chain dehydrogenase/reductase family 42E, member 1)
- SDR42E2 (short chain dehydrogenase/reductase family 42E, member 2)

Further genes annotated to more specific terms (24):
DHRS11, DHRS9, SRD5A2, HSD17B11, AKR1D1, HSD11B2, AKR1C1, HSD17B10, LOC722496, RDH5, HSD17B8, RDH8, HSD17B4, HSD17B6, HSD17B7, LOC711440, HSD11B1L, LOC720399, HSD17B13, AKR1C2, HSD17B1, HSD11B1, NSDHL, HSD17B2

Identifier: GO:0033764
Parent terms: is a steroid dehydrogenase activity; is a oxidoreductase activity, acting on the CH-OH group of donors, NAD or NADP as acceptor
Child terms with annotated genes: 3-beta-hydroxysteroid dehydrogenase [NAD(P)+]/C4-decarboxylase activity (1); 3-beta-hydroxysteroid 3-dehydrogenase (NADP+) activity (10); 3-beta-hydroxy-Delta5-steroid dehydrogenase (NAD+) activity (2); estradiol 17-beta-dehydrogenase [NAD(P)+] activity (19); cholate 7-alpha-dehydrogenase (NAD+) activity (1); 17-beta-hydroxysteroid dehydrogenase (NAD+) activity (5); 7-beta-hydroxysteroid dehydrogenase (NADP+) activity (2); androsterone dehydrogenase [NAD(P)+] activity (8); androstan-3-alpha,17-beta-diol dehydrogenase (NAD+) activity (9); 11-beta-hydroxysteroid dehydrogenase (NAD+) activity (1); 11-beta-hydroxysteroid dehydrogenase (NADP+) activity (2); 17-beta-hydroxysteroid dehydrogenase (NADP+) activity (6); chenodeoxycholate 7-alpha-dehydrogenase (NAD+) activity (1); isoursodeoxycholate 7-beta-dehydrogenase (NAD+) activity (1); ursodeoxycholate 7-beta-dehydrogenase (NAD+) activity (1); 3-alpha-hydroxysteroid 3-dehydrogenase [NAD(P)+] activity (5)
